# PMC10349994-media-1.xlsx-Differentially IFN-responsive-Up In D21 Down In T21

Organism: Homo sapiens
Source: Enrichr library Rummagene signatures
Set type: gene sets mined from supplementary tables of open-access papers
Resource: https://rummagene.com/

Labelled up (229):
EPOP, PNP, NHLRC4, NUCB2, PDIA6, LCE1B, SYNE2, RYK, EXOC2, GDI1, LIX1L, UVRAG, PPP2R5A, CCDC171, EME2, RASA1, ABHD4, LYL1, OXTR, SLC2A3, SLC25A29, MAP2K1, ADNP, ATN1, USP17L15,
BMAL2, USP17L19, SKI, WIPI1, AKTIP, CEACAM7, CPD, VCPIP1, GRAP, CDC42EP3, USP17L26, PSG9, USP17L24, USP17L4, PWWP2A, GPR18, TNFSF8, USP17L21, USP17L11, RAPGEF2, ZNF672, S1PR4, SP2, SEC11C, MXD3,
XPO6, MTAP, ACP2, CYP2R1, TMEM231, IQGAP2, USP17L17, THNSL1, CR1, MIER2, ELL, ZNF318, YPEL2, SIPA1L1, SMOX, ACSM3, TRIM45, USP17L28, CTSS, CCDC138, USP17L22, EPHA4, TAF5, HDAC5, PSG7,
MAP3K20, UBTD2, RHOB, TARS2, SIX5, NOMO1, CHURC1-FNTB, PTAFR, MAPKAPK2, ALAD, CDK14, ENTR1, PFN2, MTM1, CSF2RB, TEX9, ATXN2L, SPAG6, USP17L20, FBXO31, BRWD1, PSG4, TYRO3, USP17L12, PDXK,
ARNT, WDR44, CHST11, USP17L2, USP17L3, CEACAM6, DCAF17, USP25, CEACAM5, PSG3, ZBTB12, NOP2, SORL1, TLK1, USP17L18, FNTB, RHOBTB2, MAPK8IP2, PSG8, PGLYRP3, IL7, LCE1C, CREBL2, HES1, USP17L7,
LRRC32, NOTCH4, GDI2, GRAPL, RABGAP1, ZC2HC1A, LCN10, ADGRE2, CAMLG, ATP1B1, ST6GALNAC6, USP17L30, MPZL1, USP17L1, PAQR7, CEACAM1, LYPD6B, SCNN1G, SLC35C1, SLC2A14, SPSB2, CASP1, DCLRE1A, USP17L25, PSG1,
MS4A1, KBTBD7, MOSPD2, SOX9, TUBB2A, MRAS, CDC37L1, MBLAC2, PRSS16, AKT2, SLC35D4, GPR35, ZNF608, PTPN4, WRAP73, IFIH1, CD2AP, USP17L8, USP17L29, USP17L6P, USP17L5, CKAP2, ABL1, SLC43A3, TBC1D9,
RXRA, ARIH2, TRMT44, LINGO3, PARP11, BEX4, EID2, ARTN, LCE1E, ALOX5AP, ARFGAP3, KLF12, SAP30L, NOMO2, ATOSB, PSG6, FLI1, DHX58, UBAP2, PSENEN, CACNB2, SFSWAP, USP17L27, TM7SF3, SLC9A2,
USP17L10, CPEB3, ASCC1, BPNT1, RASGRP2, NOMO3, HSD17B11, FRRS1, PIP5K1A, ASB7, RAB3D, CR1L, USP17L13, RELA, TOE1, TMEM243, TNN, ZNF880, GBF1, KDM5B, ADGRE5, SLAMF7, PSME1, CXCR4, ORAI2,
CMTM3, SDC3, VRK3, CABLES2

Study: PMC10349994
